Set: Schwannoma
Species: Homo sapiens
Database: Enrichr library Rare Diseases GeneRIF Gene Lists
Set type: genes associated with a disease
Resource: https://www.ncbi.nlm.nih.gov/gene/about-generif

Genes (225):
BRAF, MIR671, GSTM3, MSH4, CXCR4, DCAF1, EIF4E, IL6, SOX10, TP53, IDH2, EGF, EPHX1, BICRA, PLAUR, TTR, BCAN, LRP6, PDGFRB, IGF1R, PDGFRA, IL17A, SORT1, PDCD1, IGF1,
MIR21, TAGLN, PDGFD, AKR1C3, MN1, SLIT2, THBD, APEX1, MIR1-1, CYP1A1, CXCL16, EED, RAD51, AVPR2, CASP8, SHH, CHEK2, GNAQ, AQP4, HRAS, MTOR, AKT1, XRCC3, ACKR3, EZR,
FASN, NES, RAD23B, CRTC1, SDHD, STAT3, SRC, TNF, MAP1LC3A, ABCA2, SUZ12, CDK6, PPP1R14A, CALB2, CCNH, ERBB2, CCND1, CD274, SPP1, IDH1, MIR152, NRG1, LIG4, MIR765, NQO1,
CXCR6, PARP1, KPNB1, NEK2, SMARCE1, LZTR1, PBK, MET, AQP6, XRCC1, CDKN1A, JUN, PTGS2, PHEX, XRCC2, NGFR, EIF4EBP1, FLT1, PRKAR1A, AREG, ERCC2, WT1, GNA11, TOP2A, DNMT1,
GRIA2, IGFBP3, POLB, MIR206, ESR1, PTTG1, YAP1, CDKN1B, MKI67, HIF1A, CRABP2, IGF2BP3, SULT1A1, MIR210, TEK, CDH1, RAC1, NCAN, CXADR, PTEN, AQP1, AXL, EIF4A3, SOX2, TLE1,
H3C1, EFNA3, KRAS, MSH2, OGG1, ETS1, BDNF, MIR29A, PIK3CA, IL1B, SERPINF1, GFAP, RASSF1, IGFBP1, MAP3K11, VEGFA, MGMT, XPC, RAF1, AKT2, CYP19A1, LATS1, MDM2, HAVCR2, FOLH1,
BNIP3, PDLIM2, PDPN, VHL, MUTYH, CTNNA3, CUL4A, DCX, MAPK8, NBN, KSR1, CD34, CCNB1IP1, CYP1B1, TIE1, RB1, PCNA, MIR381, MAPK3, RBX1, IGFBP7, EGFR, CD44, BIRC5, NKX2-1,
RPSA, NF2, SIRT1, BRIP1, CAV1, DDB1, S100B, ANGPT1, ZNF350, COQ6, CXCL12, SEMA3F, EZH2, TERT, NF1, ANO1, CHEK1, RELA, CLDN1, KIT, ARHGEF7, EIF4G1, PKD1, ERCC4, ANGPT2,
RAD52, SOX6, TK1, LATS2, XRCC4, MIR30D, GLI1, HDAC8, WWOX, MIR1-2, PRNP, BUB1B, ANGPT4, PTPRJ, CDKN2A, GAS6, TRPV4, TNC, TGFB1, CX3CL1, ERCC5, LIG1, SMARCB1, MIB1, WWTR1
